Organism: Homo sapiens
Source: Harmonizome dataset HMDB Metabolites of Enzymes
Set type: metabolite
Association: protein-metabolite associations by manual literature curation
Measurement: association by literature curation

Genes (34):
- APOA1 (apolipoprotein A1)
- APOA4 (apolipoprotein A4)
- APOA5 (apolipoprotein A5)
- APOB (apolipoprotein B)
- APOC3 (apolipoprotein C3)
- APOE (apolipoprotein E)
- CD36 (CD36 molecule (CD36 blood group))
- CEL (carboxyl ester lipase)
- CES1 (carboxylesterase 1)
- CETP (cholesteryl ester transfer protein)
- CPT1A (carnitine palmitoyltransferase 1A)
- CPT1B (carnitine palmitoyltransferase 1B)
- CPT2 (carnitine palmitoyltransferase 2)
- DGAT1 (diacylglycerol O-acyltransferase 1)
- DGAT2 (diacylglycerol O-acyltransferase 2)
- LIPA (lipase A, lysosomal acid type)
- LIPC (lipase C, hepatic type)
- LIPE (lipase E, hormone sensitive type)
- LIPF (lipase F, gastric type)
- LIPG (lipase G, endothelial type)
- LPL (lipoprotein lipase)
- MGLL (monoglyceride lipase)
- MOGAT1 (monoacylglycerol O-acyltransferase 1)
- MOGAT2 (monoacylglycerol O-acyltransferase 2)
- MOGAT3 (monoacylglycerol O-acyltransferase 3)
- MTTP (microsomal triglyceride transfer protein)
- P4HB (prolyl 4-hydroxylase subunit beta)
- PLB1 (phospholipase B1)
- PNLIP (pancreatic lipase)
- PNLIPRP1 (pancreatic lipase related protein 1)
- PNLIPRP2 (pancreatic lipase related protein 2 (gene/pseudogene))
- PNPLA3 (patatin like domain 3, 1-acylglycerol-3-phosphate O-acyltransferase)
- PNPLA4 (patatin like domain 4, phospholipase and triacylglycerol lipase)
- SLC27A1 (solute carrier family 27 member 1)

Gene set: TG(22:1(13Z)/20:3(5Z,8Z,11Z)/20:3n6)
Link: http://www.hmdb.ca/metabolites/HMDB51617
